# X-linked atrophic macular degeneration

Organism: Danio rerio
Source: Alliance of Genome Resources disease annotations
Evidence codes: IEA electronic annotation

A macular degeneration characterized by macular atrophy causing progressive loss of visual acuity with minimal peripheral visual impairment that has material basis in hemizygous mutation in RPGR on chromosome Xp11.4.

Associated genes (2):
- rpgra (retinitis pigmentosa GTPase regulator a): implicated via orthology, IEA based on RPGR (Hsa)
- rpgrb (retinitis pigmentosa GTPase regulator b): implicated via orthology, IEA based on RPGR (Hsa)

Identifier: DOID:0112157
Parent terms: is a X-linked recessive disease; is a X-Linked Macular Dystrophy
